Organism: Homo sapiens
Source: Human Phenotype Ontology gene annotations

Genes with this phenotype in their diseases (13):
- CARMIL2 (capping protein regulator and myosin 1 linker 2): severe combined immunodeficiency due to CARMIL2 deficiency (OMIM:618131, 1/7)
- CDSN (corneodesmosin): Hypotrichosis simplex of the scalp (ORPHA:90368, occasional)
- COX4I2 (cytochrome c oxidase subunit 4I2): Exocrine Pancreatic Insufficiency, Dyserythropoietic Anemia, and Calvarial Hyperostosis (OMIM:612714, 1/5)
- CPN1 (carboxypeptidase N subunit 1): carboxypeptidase N deficiency (OMIM:212070)
- DOCK8 (dedicator of cytokinesis 8): combined immunodeficiency due to DOCK8 deficiency (OMIM:243700, 22/97)
- IGHG2 (immunoglobulin heavy constant gamma 2 (G2m marker)): Recurrent infections associated with rare immunoglobulin isotypes deficiency (ORPHA:183675, occasional)
- IGKC (immunoglobulin kappa constant): Recurrent infections associated with rare immunoglobulin isotypes deficiency (ORPHA:183675, occasional)
- KRT74 (keratin 74): Hypotrichosis simplex of the scalp (ORPHA:90368, occasional)
- PGM3 (phosphoglucomutase 3): PGM3-CDG (ORPHA:443811, occasional); immunodeficiency 23 (OMIM:615816, 5/8)
- PLCG2 (phospholipase C gamma 2): familial cold autoinflammatory syndrome 3 (OMIM:614468, 9/21)
- SIK3 (SIK family kinase 3): spondyloepimetaphyseal dysplasia, Krakow type (OMIM:618162, 2/2)
- SLC27A4 (solute carrier family 27 member 4): ichthyosis prematurity syndrome (OMIM:608649, 6/23)
- SPINK5 (serine peptidase inhibitor Kazal type 5): Netherton syndrome (OMIM:256500, 4/5)

Phenotype: Allergic rhinitis
It is characterized by one or more symptoms including sneezing, itching, nasal congestion, and rhinorrhea.
Identifier: HP:0003193
Synonyms: Hay fever; Hayfever
Parent terms: is a Rhinitis; is a Allergy
